Divergent transcripts
Homo sapiens, HGNC gene groups

The HGNC defines divergent transcripts as long non-coding RNA genes that are within 300-500 nucleotides of a protein coding gene on the opposite strand. These lncRNA genes are named with the format [protein coding gene symbol]-DT e.g. DHX33-DT for 'DHX33 divergent transcript'.

Identifier: HGNC group 1990
Parent terms: subgroup of Long non-coding RNAs

Members (701):
AASDH-DT, ABCF1-DT, ABLIM2-DT, ACAD9-DT, ACE2-DT, ACOT12-DT, ACSL1-DT, ACTN1-DT, ADAMTS16-DT, ADAMTS6-DT, ADCY6-DT, ADD1-DT, ADGB-DT, ADGRB3-DT, ADM-DT, AFDN-DT, AFF4-DT, AFTPH-DT, AGA-DT, AGK-DT, AHI1-DT, AJUBA-DT, AKAP1-DT, ANK3-DT, ANKH-DT,
ANKHD1-DT, ANKRD13C-DT, ANKRD17-DT, ANKRD31-DT, ANKRD35-DT, ANKRD42-DT, ANKRD44-DT, AP1AR-DT, APCDD1L-DT, APP-DT, APPBP2-DT, ARAP3-DT, ARB2A-DT, ARFGEF1-DT, ARGLU1-DT, ARHGAP11A-DT, ARHGAP11B-DT, ARHGEF38-DT, ARL14EP-DT, ARNT2-DT, ARSJ-DT, ASXL3-DT, ATF6-DT, ATP10A-DT, ATP10D-DT,
ATP11B-DT, ATP13A3-DT, ATP6AP1-DT, ATP6V0D1-DT, ATP8A1-DT, AVPR1B-DT, B3GAT1-DT, B4GAT1-DT, BAIAP2-DT, BARX1-DT, BBS7-DT, BCAT1-DT, BEND7-DT, BLTP3B-DT, BMP2K-DT, BMPR1B-DT, BOLA3-DT, BRINP3-DT, BSN-DT, BTF3-DT, BTG1-DT, BTG2-DT, BUD13-DT, C16orf46-DT, C16orf95-DT,
C1orf21-DT, C1QTNF3-DT, C2orf49-DT, C5orf15-DT, CABP1-DT, CABP7-DT, CACNG2-DT, CAMSAP1-DT, CAMTA1-DT, CAPN10-DT, CAPSL-DT, CARHSP1-DT, CAV2-DT, CBARP-DT, CBR4-DT, CCDC112-DT, CCDC15-DT, CCDC88C-DT, CCNI-DT, CCNO-DT, CD2AP-DT, CD2BP2-DT, CD44-DT, CDC20-DT, CDC37L1-DT,
CDK13-DT, CDR2-DT, CEBPA-DT, CELF2-DT, CENATAC-DT, CENPH-DT, CEP192-DT, CEP72-DT, CEP83-DT, CFAP100-DT, CFAP20DC-DT, CFAP58-DT, CFAP95-DT, CHD1-DT, CHFR-DT, CHIC2-DT, CHKA-DT, CHKB-DT, CHUK-DT, CIBAR1-DT, CKAP2-DT, CLNK-DT, CLPTM1L-DT, CLSPN-DT, CNN3-DT,
CNNM3-DT, CNOT6L-DT, CNTNAP5-DT, COL25A1-DT, COL6A2-DT, COMMD8-DT, COP1-DT, COPB2-DT, COPS8-DT, COQ7-DT, COX10-DT, COX18-DT, CPEB2-DT, CPNE2-DT, CRIM1-DT, CSE1L-DT, CSGALNACT2-DT, CSTF3-DT, CTBP1-DT, CTCF-DT, CTDP1-DT, CTDSPL2-DT, CTTN-DT, CYP26C1-DT, CZIB-DT,
DAP-DT, DCAF8-DT, DCTN6-DT, DCXR-DT, DDHD1-DT, DDR1-DT, DDX19A-DT, DENND6A-DT, DEPDC1B-DT, DGAT2-DT, DHCR24-DT, DHCR7-DT, DHX33-DT, DHX35-DT, DIP2A-DT, DLX2-DT, DMXL1-DT, DNAH8-DT, DNAJA2-DT, DNAJA4-DT, DNAJB5-DT, DNAJC3-DT, DOCK7-DT, DOCK9-DT, DPH5-DT,
DPH6-DT, DPP3-DT, DPP4-DT, DPY19L3-DT, DUSP5-DT, DYNC1LI2-DT, DYNLL2-DT, E2F5-DT, ECI2-DT, EDIL3-DT, EDRF1-DT, EFCAB13-DT, EFCAB6-DT, EIF2AK3-DT, EIF2B5-DT, EIF3J-DT, EIF5-DT, ELF2-DT, EMSY-DT, EN2-DT, ENTPD4-DT, EOGT-DT, EOLA1-DT, EOLA2-DT, EPB41L4A-DT,
EPCAM-DT, EPM2A-DT, ERBIN-DT, ERICH2-DT, ERRFI1-DT, ETNK1-DT, EXO5-DT, FAM111A-DT, FAM151B-DT, FAM174A-DT, FAM193B-DT, FAM81B-DT, FAM86B2-DT, FBN1-DT, FBXO3-DT, FBXO38-DT, FCHO2-DT, FGGY-DT, FHIP1A-DT, FIGNL2-DT, FLVCR1-DT, FMNL1-DT, FN1-DT, FOXP1-DT, FRG1-DT,
FRYL-DT, FTMT-DT, FZD4-DT, GALNT7-DT, GAPDH-DT, GAR1-DT, GARS1-DT, GAS6-DT, GATD1-DT, GJD2-DT, GLCCI1-DT, GMDS-DT, GNA15-DT, GNAO1-DT, GNB1-DT, GOLGA7B-DT, GOLPH3-DT, GOSR2-DT, GOT1-DT, GPBP1-DT, GPR155-DT, GPR176-DT, GREB1L-DT, GRHL2-DT, GSC-DT,
GSK3B-DT, GTSE1-DT, GUCY1B1-DT, H2AZ1-DT, H2AZ2-DT, H3-3A-DT, HAUS5-DT, HCCS-DT, HEATR5A-DT, HEATR6-DT, HIVEP2-DT, HK2-DT, HMGCS1-DT, HNRNPD-DT, HOMER1-DT, HPF1-DT, HSPA5-DT, IBA57-DT, ICE1-DT, ICMT-DT, IDH2-DT, IDH3B-DT, IKBKB-DT, IL10RB-DT, IL6ST-DT,
ILF3-DT, ING2-DT, INSIG1-DT, IRF2-DT, IRX2-DT, IRX4-DT, ISL1-DT, ITGB1-DT, ITPR1-DT, ITPRID2-DT, JAKMIP1-DT, JARID2-DT, JTB-DT, JUN-DT, KAZALD1-DT, KBTBD6-DT, KCNC4-DT, KCNIP4-DT, KCNQ5-DT, KCTD13-DT, KDM2B-DT, KDM5D-DT, KDM7A-DT, KDSR-DT, KIF18B-DT,
KIF26A-DT, KLF11-DT, KLF2-DT, KLF9-DT, KLHDC7B-DT, KLHL7-DT, KPNB1-DT, LAPTM4A-DT, LARP4B-DT, LEMD1-DT, LETM1-DT, LGALSL-DT, LHX1-DT, LLPH-DT, LMNB1-DT, LMX1B-DT, LOC100507250, LOC105377156, LRFN5-DT, LRIG2-DT, LRIG3-DT, LRP8-DT, LRRC3-DT, LRRC8C-DT, LRRC8D-DT,
LRRK2-DT, LY6E-DT, LYPLAL1-DT, MAD2L1-DT, MAEA-DT, MAGEA3-DT, MAGEA6-DT, MAGOH-DT, MAN1B1-DT, MAN2A1-DT, MANEA-DT, MAP2K5-DT, MAP3K1-DT, MAP3K2-DT, MAP3K9-DT, MAP4K3-DT, MAPK6-DT, MARCHF10-DT, MARCHF11-DT, MARCHF3-DT, MARCHF6-DT, MBTPS1-DT, MCPH1-DT, ME3-DT, MED10-DT,
MED28-DT, MEGF10-DT, METAP1-DT, METTL14-DT, MFF-DT, MICALL2-DT, MICB-DT, MICOS10-DT, MIF4GD-DT, MINDY2-DT, MIOS-DT, MLF1-DT, MMADHC-DT, MOCS2-DT, MPC1-DT, MPHOSPH6-DT, MPP7-DT, MRFAP1L1-DT, MRNIP-DT, MROH2B-DT, MRPL20-DT, MRPS30-DT, MRPS35-DT, MSL3-DT, MSRA-DT,
MTA1-DT, MTMR12-DT, MTUS1-DT, MVP-DT, MYH9-DT, MYO1D-DT, NCK1-DT, NDUFA6-DT, NDUFV1-DT, NECTIN1-DT, NEK2-DT, NEMP2-DT, NETO1-DT, NFE2L1-DT, NIM1K-DT, NIPAL4-DT, NIPBL-DT, NKX6-1-DT, NOL4L-DT, NOVA1-DT, NQO1-DT, NR3C2-DT, NRIP3-DT, NRXN1-DT, NSMCE1-DT,
NUBPL-DT, NUDT16-DT, NUDT19-DT, NUP133-DT, NUP50-DT, NUP54-DT, NUP93-DT, ODC1-DT, OSER1-DT, OSMR-DT, OTULIN-DT, OXA1L-DT, PAPOLA-DT, PAQR5-DT, PARD3-DT, PATJ-DT, PATL1-DT, PAXIP1-DT, PBX3-DT, PCCA-DT, PCDH10-DT, PCMTD1-DT, PCNX4-DT, PDCD6-DT, PDCD6IP-DT,
PDE7A-DT, PDGFA-DT, PDS5B-DT, PDXP-DT, PELP1-DT, PFKP-DT, PGLS-DT, PGM2-DT, PHLDA1-DT, PI4K2B-DT, PIGY-DT, PIK3CA-DT, PIK3IP1-DT, PIK3R5-DT, PIN1-DT, PINX1-DT, PITX2-DT, PIWIL2-DT, PKD2-DT, PKD2L2-DT, PKNOX2-DT, PLK4-DT, PLPP1-DT, PNRC1-DT, POC5-DT,
POLG-DT, PORCN-DT, POU2F1-DT, PPM1B-DT, PPM1J-DT, PPM1K-DT, PPM1L-DT, PPP1CB-DT, PPP1R13B-DT, PPP1R21-DT, PPP1R3B-DT, PPP2CA-DT, PPP3CA-DT, PPP4R3B-DT, PRDM10-DT, PRDM16-DT, PRDM5-DT, PRICKLE2-DT, PRKAA1-DT, PRKACB-DT, PRKCZ-DT, PRKD3-DT, PRMT5-DT, PRPF19-DT, PRPF39-DT,
PRR15-DT, PSMD14-DT, PSMD7-DT, PTGES2-DT, PTPN23-DT, PTPRD-DT, PTPRT-DT, R3HDM2-DT, RAB17-DT, RAB28-DT, RAB30-DT, RABGAP1L-DT, RAI14-DT, RANBP3-DT, RASSF10-DT, RASSF3-AS1, RB1-DT, RBM12B-DT, RBM33-DT, RC3H1-DT, RCAN2-DT, REL-DT, RELA-DT, RFX3-DT, RGPD4-DT,
RGS12-DT, RIC3-DT, RICTOR-DT, RNASEH1-DT, RNF139-DT, RNF180-DT, RNF212-DT, RNF32-DT, RNF4-DT, RNFT1-DT, RNPC3-DT, RPAP3-DT, RPL34-DT, RPL37A-DT, RPP38-DT, RPS21-DT, RRAGC-DT, RRS1-DT, RSL1D1-DT, RSPH1-DT, RUSF1-DT, RWDD3-DT, RYR3-DT, S1PR1-DT, SAP30-DT,
SAT1-DT, SCD-DT, SCMH1-DT, SEC61G-DT, SEPSECS-DT, SEPTIN11-DT, SEPTIN7-DT, SEPTIN9-DT, SETBP1-DT, SF1-DT, SH3TC2-DT, SLC12A2-DT, SLC17A6-DT, SLC20A1-DT, SLC25A28-DT, SLC2A1-DT, SLC30A6-DT, SLC38A9-DT, SLC60A2-DT, SLCO6A1-DT, SMAD3-DT, SMARCAD1-DT, SMC2-DT, SMG1-DT, SMIM14-DT,
SND1-DT, SNRPA1-DT, SNRPF-DT, SNX30-DT, SNX7-DT, SOCS3-DT, SOD1-DT, SPAG16-DT, SPECC1-DT, SPMAP2L-DT, SPOPL-DT, SQLE-DT, SRP14-DT, ST3GAL1-DT, ST8SIA4-DT, ST8SIA5-DT, STAG1-DT, STAM-DT, STK32B-DT, STK4-DT, STUB1-DT, STX5-DT, SUCLG2-DT, SUGT1-DT, SUV39H2-DT,
TAF12-DT, TARS1-DT, TCF12-DT, TEC-DT, TENT5C-DT, TERT-DT, TFIP11-DT, TFPI2-DT, THOC1-DT, TIMMDC1-DT, TLE1-DT, TMCC1-DT, TMED2-DT, TMEM109-DT, TMEM11-DT, TMEM123-DT, TMEM128-DT, TMEM132E-DT, TMEM14B-DT, TMEM161B-DT, TMEM167B-DT, TMEM18-DT, TMEM184C-DT, TMEM242-DT, TMEM252-DT,
TMEM263-DT, TMEM269-DT, TMEM30A-DT, TMEM33-DT, TMEM41A-DT, TNFRSF10A-DT, TNKS2-DT, TNPO1-DT, TNRC6B-DT, TOLLIP-DT, TOMM20L-DT, TOMM22-DT, TOX-DT, TP53RK-DT, TRIM8-DT, TRMT61A-DT, TSPAN5-DT, TTC12-DT, TTC14-DT, TTC32-DT, TTC9-DT, TUBA3C-DT, TWF2-DT, TWSG1-DT, UAP1-DT,
UBA6-DT, UBE2E2-DT, UBE2E3-DT, UBE2H-DT, UBL7-DT, UBR5-DT, UCHL1-DT, UQCRFS1-DT, URB1-DT, USP27X-DT, USP34-DT, USP38-DT, USP46-DT, USP53-DT, UVRAG-DT, VASH1-DT, VIRMA-DT, VOPP1-DT, VPS11-DT, VPS13B-DT, VPS13C-DT, VPS33B-DT, VPS39-DT, VSTM2B-DT, WAPL-DT,
WASL-DT, WDR11-DT, WDR19-DT, WDR35-DT, WDR5-DT, WDR5B-DT, WDTC1-DT, YAE1-DT, YAP1-DT, YPEL3-DT, YTHDC2-DT, YTHDF3-DT, YY1-DT, ZBTB24-DT, ZBTB44-DT, ZC3H18-DT, ZCCHC14-DT, ZDHHC12-DT, ZFAND2A-DT, ZFAND3-DT, ZFP28-DT, ZFP3-DT, ZFP69B-DT, ZKSCAN2-DT, ZMPSTE24-DT,
ZNF132-DT, ZNF222-DT, ZNF230-DT, ZNF236-DT, ZNF25-DT, ZNF426-DT, ZNF454-DT, ZNF470-DT, ZNF496-DT, ZNF516-DT, ZNF567-DT, ZNF582-DT, ZNF584-DT, ZNF594-DT, ZNF628-DT, ZNF691-DT, ZNF692-DT, ZNF747-DT, ZNF778-DT, ZNF8-DT, ZNF84-DT, ZNF846-DT, ZNF850-DT, ZNRD2-DT, ZRANB2-DT,
ZSWIM6-DT
